# PMC9710780-pone.0278155.s001.xlsx-Down-reg DEG-Ast

Organism: Homo sapiens
Source: Enrichr library Rummagene signatures
Set type: gene sets mined from supplementary tables of open-access papers
Resource: https://rummagene.com/

Labelled down (98):
ACACA, ACOT11, ADD3, ADK, ANKAR, ANTXR1, APCDD1, APPL2, ARHGAP31, ARNT2, BCAR3, BICC1, BMP7, BRINP1, CALN1, CAMK2G, CAMKMT, CDH10, CEP85L, CIRBP, CRADD, CRB1, CSGALNACT1, DAAM2, DDAH1,
DMD, DNAAF9, DYNC2H1, DYNC2I1, ECHDC2, EFR3B, ELOVL2, EMID1, EPHB1, ERI3, EYA1, FGFR2, FGFR3, GABRA2, GARNL3, GDAP1, GRAMD1B, GRIN2C, HIP1R, KAT2B, KIAA1958, KNDC1, LIFR, LMO3, MBD5,
MBOAT2, MEGF10, MGAT4C, MOK, MPPED2, MYO10, MYO6, NAALADL2, NALF1, NCKAP5, NKTR, NTM, OSBPL6, PHYHIPL, PIK3C2A, PLEKHA6, PLPP3, POU2F1, RASSF4, RBM26, REPS1, RERG, RFTN2, RGS7, RHOJ,
RNF182, SCLT1, SFPQ, SLC6A1, SNTA1, SOBP, SON, SPATA6, SPTBN1, TAOK3, TDRD3, TET1, TMEM108, TMEM144, TMEM232, TOM1L2, TPCN1, WASF3, WDR17, ZHX3, ZNF518A, ZNF532, ZNF609

Study: PMC9710780
